mitochondrial phosphate ion transmembrane transport
Bos taurus, Gene Ontology annotations

The process in which a phosphate ion is transported across a mitochondrial membrane, into or out of the mitochondrion.

Identifier: GO:1990547
Parent terms: is a phosphate ion transmembrane transport
Aspect: biological process
Evidence codes: IEA electronic annotation

Genes annotated directly (2):
- SLC25A3 (solute carrier family 25 member 3): involved in, IEA
- LOC616319 (solute carrier family 25 (mitochondrial carrier; phosphate carrier), member 3-like): involved in, IEA
